Neg Reg Mitochondrial Outer Membrane Permeabilization Involved in Apoptotic Signaling Pathway (GO:1901029)
Homo sapiens, Enrichr library GO Biological Process 2026

Set type: genes annotated to a Gene Ontology biological process
Resource: http://www.geneontology.org/

Genes (9):
ACAA2 BAK1 BCL2L1 FZD9 HSPA1A MPV17L SLC25A5 SLC35F6 TMEM14A
